Organism: Escherichia coli K-12
Source: Gene Ontology annotations
Aspect: molecular function
Evidence codes: EXP inferred from experiment; IBA biological aspect of ancestor; IDA direct assay; IEA electronic annotation; IMP mutant phenotype

Genes annotated directly (5):
- atoB: enables, IEA
- paaJ (beta-ketoadipyl-CoA thiolase): enables, IBA; IEA
- yqeF (putative acyltransferase): enables, IMP PMID:21832992; IEA
- fadA (3-ketoacyl-CoA thiolase): enables, IDA PMID:368024; IMP PMID:4861587; IDA PMID:4919548; EXP PMID:8454629; 2 more
- fadI (3-ketoacyl-CoA thiolase FadI): enables, IDA PMID:12270828; EXP PMID:12535077; IEA

Complexes and other annotated entities (2):
- fadJI fatty acid oxidation complex, anaerobic conditions: enables, IDA PMID:12270828
- fadBA fatty acid oxidation complex, aerobic conditions: enables, IDA PMID:368024

Further genes annotated to more specific terms (1):
- leuA (2-isopropylmalate synthase)

GO term: acetyl-CoA C-acyltransferase activity
Catalysis of the reaction: acyl-CoA + acetyl-CoA = CoA + 3-oxoacyl-CoA.
Identifier: GO:0003988
Synonyms: 2-keto-acyl thiolase activity; 3-ketoacyl coenzyme A thiolase activity; 3-ketoacyl-CoA thiolase activity; 3-ketothiolase activity; acetoacetyl-CoA beta-ketothiolase activity; acetyl-CoA acyltransferase activity
Parent terms: is a acyltransferase activity, transferring groups other than amino-acyl groups
Child terms with annotated genes: acetyl-CoA C-acetyltransferase activity (4); 3-oxoadipyl-CoA thiolase activity (1)
